Disease: dementia
Species: Mus musculus
Database: Rat Genome Database disease ontology annotations
Description: A cognitive disorder resulting from a loss of brain function affecting memory, thinking, language, judgement and behavior.
Identifier: DOID:1307
Synonyms: Amentia; amentias; dementias; familial dementia; familial dementias; senile paranoid dementia
Parent terms: is a cognitive disorder; is a Diseases of the Aged
Child terms with annotated genes: deafness-dystonia-optic neuronopathy syndrome (2); MAST syndrome (1); ITM2B-related cerebral amyloid angiopathy 2 (1); hereditary sensory neuropathy type 1E (1); Huntington's disease-like 2 (1); amyotrophic lateral sclerosis-parkinsonism/dementia complex 1 (1); Kohlschutter-Tonz syndrome (1); Alzheimer's disease (469); Creutzfeldt-Jakob disease (26); Lewy body dementia (39); Huntington's disease (148); Gerstmann-Straussler-Scheinker syndrome (1); vascular dementia (67); Frontotemporal Lobar Degeneration (56); AIDS Dementia Complex (11)
Further genes annotated only to more specific terms: 611
Evidence codes: IAGP association of genotype and phenotype; ISO sequence orthology

Genes annotated directly (50):
- Pon1 (paraoxonase 1): susceptibility, ISO PMID:15016430
- Mapt (microtubule-associated protein tau): ISO from ClinVar PMID:10202939; ISO from CTD PMID:11889249 | disease progression, ISO PMID:20930301
- Nrg1 (neuregulin 1): treatment, ISO PMID:21473886
- Apoa5 (apolipoprotein A-V): ISO from ClinVar
- Slc25a24 (solute carrier family 25 (mitochondrial carrier, phosphate carrier), member 24): ISO from ClinVar PMID:25741868
- Vcp (valosin containing protein): ISO PMID:15034582
- Bax (BCL2-associated X protein): treatment, ISO PMID:21473886
- Nus1 (NUS1 dehydrodolichyl diphosphate synthase subunit): ISO from ClinVar PMID:25741868
- Psen1 (presenilin 1): ISO from ClinVar PMID:10441572
- Cp (ceruloplasmin): ISO from CTD PMID:12572680
- Capzb (capping actin protein of muscle Z-line subunit beta): ISO PMID:20545768
- Hgsnat (heparan-alpha-glucosaminide N-acetyltransferase): ISO from ClinVar PMID:25741868
- Notch4 (notch 4): ISO PMID:21297263
- Grn (granulin): ISO from CTD PMID:17436289 | onset, ISO PMID:21220649
- Pcsk1n (proprotein convertase subtilisin/kexin type 1 inhibitor): ISO PMID:14746899
- Slc9a8 (solute carrier family 9 (sodium/hydrogen exchanger), member 8): ISO from CTD PMID:19234771
- Calhm2 (calcium homeostasis modulator family member 2): IAGP from MouseDO
- Vldlr (very low density lipoprotein receptor): ISO PMID:11342683
- Dnajc5 (DnaJ heat shock protein family (Hsp40) member C5): ISO from ClinVar PMID:25741868
- Cpt2 (carnitine palmitoyltransferase 2): ISO from ClinVar PMID:10090476
- E2f1 (E2F transcription factor 1): ISO PMID:11423103
- Hmgcr (3-hydroxy-3-methylglutaryl-Coenzyme A reductase): ISO PMID:17640385
- Gsr (glutathione reductase): ISO PMID:19242659
- Slc6a3 (solute carrier family 6 (neurotransmitter transporter, dopamine), member 3): ISO from CTD PMID:18579413
- Bche (butyrylcholinesterase): ISO PMID:2953866
- Ercc4 (excision repair cross-complementing rodent repair deficiency, complementation group 4): ISO from ClinVar PMID:20221251
- Npy (neuropeptide Y): ISO PMID:2903567
- Ngfr (nerve growth factor receptor (TNFR superfamily, member 16)): ISO PMID:8232919
- Tyrobp (TYRO protein tyrosine kinase binding protein): ISO from ClinVar PMID:17576681
- Trem2 (triggering receptor expressed on myeloid cells 2): ISO from CTD PMID:18546367
- Drd2 (dopamine receptor D2): ISO PMID:19500946
- Rps6ka3 (ribosomal protein S6 kinase A3): ISO from ClinVar PMID:25741868
- Csf1r (colony stimulating factor 1 receptor): ISO from ClinVar PMID:25741868
- Lrpap1 (low density lipoprotein receptor-related protein associated protein 1): susceptibility, ISO PMID:18721259
- Egfr (epidermal growth factor receptor): ISO PMID:2354367
- Bace1 (beta-site APP cleaving enzyme 1): treatment, ISO PMID:28683457
- Adipoq (adiponectin, C1Q and collagen domain containing): ISO PMID:22213409
- Gba1 (glucosylceramidase beta 1): ISO from ClinVar PMID:10079102
- Pla2g7 (phospholipase A2, group VII (platelet-activating factor acetylhydrolase, plasma)): ISO PMID:16278861
- Bcl2 (B cell leukemia/lymphoma 2): treatment, ISO PMID:21473886
- Apoe (apolipoprotein E): ISO from GAD PMID:15118671
- App (amyloid beta precursor protein): ISO from ClinVar PMID:10097173; ISO from CTD PMID:22300406
- Map1a (microtubule-associated protein 1 A): ISO from ClinVar
- Gbe1 (1,4-alpha-glucan branching enzyme 1): ISO from ClinVar PMID:25741868
- Igf1r (insulin-like growth factor I receptor): ISO PMID:16983186
- Dnmt1 (DNA methyltransferase 1): ISO from CTD PMID:21532572
- Atp13a2 (ATPase type 13A2): ISO from ClinVar PMID:25741868
- Nos2 (nitric oxide synthase 2, inducible): ISO PMID:10674474
- mt-Nd4 (NADH dehydrogenase 4, mitochondrial): ISO from ClinVar PMID:28027978
- Lrp8 (low density lipoprotein receptor-related protein 8, apolipoprotein e receptor): ISO PMID:17614163
